Organism: Homo sapiens
Source: miEAA, miRTarBase mature

microRNAs (21):
- hsa-miR-143-3p
- hsa-miR-197-3p
- hsa-miR-216a-5p
- hsa-miR-24-1-5p
- hsa-miR-24-3p
- hsa-miR-3180-5p
- hsa-miR-34a-5p
- hsa-miR-34b-5p
- hsa-miR-34c-5p
- hsa-miR-449a
- hsa-miR-4659a-5p
- hsa-miR-4659b-5p
- hsa-miR-4776-3p
- hsa-miR-488-5p
- hsa-miR-520a-5p
- hsa-miR-525-5p
- hsa-miR-5590-5p
- hsa-miR-629-5p
- hsa-miR-6875-3p
- hsa-miR-765
- hsa-miR-766-3p

microRNA set: HNF4A
